oncostatin-M-mediated signaling pathway
Homo sapiens, miEAA, miRPathDB GO Biological process mature

microRNAs (2):
- hsa-miR-25-3p
- hsa-miR-363-3p
